# abnormal eye morphology

Organism: Rattus norvegicus
Source: Rat Genome Database, Mammalian Phenotype annotations

any structural anomaly of the spheroid organ and optic nerve that serves to detect light

Genes whose perturbation gives this phenotype (1):
- Pax6 (paired box 6): PMID:9247338

Further genes annotated to more specific terms (21):
Brca2 Cacna1f Cd36 Cdkn1b Crb1 Cryba1 Ctns Edaradd Frem2 Gja3 Gja8 Gla Kdr Lrp5 Mertk Myo15a Oca2 P2ry2 Pde6b Tmem67 Wfs1

Identifier: MP:0002092
Synonyms: abnormal eyes morphology; abnormal ocular orb morphology
Parent terms: is a vision/eye phenotype
Child terms with annotated genes: abnormal eye development (2); abnormal eye pigmentation (2); abnormal eyelid morphology (2); abnormal eye size (2); abnormal anterior eye segment morphology (8); abnormal posterior eye segment morphology (13); abnormal uvea morphology (4); abnormal ocular surface morphology (1); abnormal eye vasculature morphology (6)
